# denaturing

Organism: Homo sapiens
Source: Harmonizome dataset GeneRIF Biological Term Annotations
Set type: biological term
Association: gene-biological term associations from literature-supported statements describing functions of genes
Measurement: association by literature curation

Genes (19):
- ADAMTS13 (ADAM metallopeptidase with thrombospondin type 1 motif 13)
- BCHE (butyrylcholinesterase)
- BRCA1 (BRCA1 DNA repair associated)
- BRCA2 (BRCA2 DNA repair associated)
- CAPN10 (calpain 10)
- CTSB (cathepsin B)
- EGFR (epidermal growth factor receptor)
- FBN1 (fibrillin 1)
- FLT3 (fms related receptor tyrosine kinase 3)
- G6PD (glucose-6-phosphate dehydrogenase)
- KCNMB1 (potassium calcium-activated channel subfamily M regulatory beta subunit 1)
- KMT2A (lysine methyltransferase 2A)
- MLH1 (mutL homolog 1)
- MSH2 (mutS homolog 2)
- NF2 (NF2, moesin-ezrin-radixin like (MERLIN) tumor suppressor)
- SOD1 (superoxide dismutase 1)
- TSC1 (TSC complex subunit 1)
- TSC2 (TSC complex subunit 2)
- TTR (transthyretin)
